Organism: Homo sapiens
Source: miEAA, miRPathDB GO Biological process mature

microRNAs (8):
- hsa-miR-33a-5p
- hsa-miR-451a
- hsa-miR-33b-5p
- hsa-miR-126-3p
- hsa-miR-27b-3p
- hsa-miR-199a-5p
- hsa-miR-27a-3p
- hsa-miR-335-5p

microRNA set: organic anion transport
